Organism: Mus musculus
Source: miEAA, miRPathDB GO Biological process mature

microRNAs (1):
- mmu-miR-378b

microRNA set: membrane organization
